Organism: Homo sapiens
Source: Harmonizome dataset DisGeNET Gene-Disease Associations
Set type: disease
Association: gene-disease associations curated from genetic association studies
Measurement: genetic association by data aggregation from genome-wide association and other genetic association studies

Genes (83):
ACTB, ACVR1, APOBEC3B, AR, ATF3, BCL2, BRAF, CAV1, CCL2, CCN2, CD163, CD248, CD274, CD34, CD47, CDA, CDC73, CGA, CGB3, CGB5, CGB8, CLIC4, COL11A1, CSF1, CTNNB1,
CXCR2, DICER1, DPP4, EGFR, ENPEP, EPCAM, ETV6, FAP, FAT1, FN1, FOXL2, GDF15, GLI1, HGF, HIF1A, HOXB9, ICAM3, IL15, KIT, KRT20, MED12, MMP9, MS4A1, MUC4, NDRG1,
NTRK3, PDCD1LG2, PDCD5, PDGFRA, PNPLA2, POSTN, PROM1, PSMC3IP, PTGS2, SETD2, SMAD1, SMAD4, SMUG1, SOX9, SPARC, SRSF2, STAT6, STIP1, TGFB1, TIMP1, TNFRSF11B, TNFRSF9, TNFSF9, TP53, TRIM28,
TWIST1, VASH1, VCAN, VDR, VEGFA, VWF, ZEB1, ZNF407

Gene set: Stromal Neoplasm
Link: https://www.disgenet.org/browser/0/1/0/C0879615
